MP:0002417 abnormal megakaryocyte morphology
Mus musculus, Enrichr library MGI Mammalian Phenotype 2017

Set type: genes associated with a phenotype

Genes (28):
Dcc, Abcg5, Ano6, Asxl1, Cbfb, Crebbp, Fli1, Gata1, Il6st, Jak2, Myb, Myh9, Nfe2, Npm1, Pik3c2a, Pip5k1c, Rasa3, Runx1, S1pr4, Samd9l, Sh2b3, Slc4a4, Smap1, THUMPD3-AS1, Was,
Wdr1, Zfp385a, Zfpm1
